Organism: Rattus norvegicus
Source: miEAA, GO Annotations indirect mature

microRNAs (4):
rno-miR-27b-3p, rno-miR-190a-5p, rno-miR-181a-5p, rno-miR-450a-5p

microRNA set: positive regulation of synaptic transmission (GO:0050806)
